upper epidermis
Homo sapiens, Harmonizome dataset TISSUES Text-mining Tissue Protein Expression Evidence Scores

The epidermal layer directed towards the axis. (BRENDA Tissue and Enzyme Source Ontology, BTO_0000105)

Set type: tissue
Association: protein-tissue associations from automated text-mining of biomedical literature
Measurement: association by text-mining

Genes (86):
- DSC1 (desmocollin 1)
- PSORS1C2 (psoriasis susceptibility 1 candidate 2)
- KRT10 (keratin 10)
- PSORS1C1 (psoriasis susceptibility 1 candidate 1)
- FLG (filaggrin)
- DSG1 (desmoglein 1)
- C6orf15 (chromosome 6 open reading frame 15)
- NIPAL4 (NIPA like domain containing 4)
- KRT1 (keratin 1)
- TCF19 (transcription factor 19)
- CCHCR1 (coiled-coil alpha-helical rod protein 1)
- FLG2 (filaggrin 2)
- CSTA (cystatin A)
- TGM1 (transglutaminase 1)
- CDSN (corneodesmosin)
- HRNR (hornerin)
- ALOX12B (arachidonate 12-lipoxygenase, 12R type)
- DSC3 (desmocollin 3)
- IVL (involucrin)
- CHST8 (carbohydrate sulfotransferase 8)
- SUN1 (Sad1 and UNC84 domain containing 1)
- GSDMA (gasdermin A)
- LORICRIN (loricrin cornified envelope precursor protein)
- DSG3 (desmoglein 3)
- JUP (junction plakoglobin)
- KRT2 (keratin 2)
- CD79A (CD79a molecule)
- MAP3K5 (mitogen-activated protein kinase kinase kinase 5)
- MAP2K3 (mitogen-activated protein kinase kinase 3)
- CASP14 (caspase 14)
- OCLN (occludin)
- SPX (spexin hormone)
- PKP1 (plakophilin 1)
- GLDC (glycine decarboxylase)
- KRT5 (keratin 5)
- GJB3 (gap junction protein beta 3)
- AP2B1 (adaptor related protein complex 2 subunit beta 1)
- ECM1 (extracellular matrix protein 1)
- KLK5 (kallikrein related peptidase 5)
- KLK1 (kallikrein 1)
- KLK8 (kallikrein related peptidase 8)
- DSG2 (desmoglein 2)
- BAD (BCL2 associated agonist of cell death)
- TJP1 (tight junction protein 1)
- KRT4 (keratin 4)
- HAS3 (hyaluronan synthase 3)
- CLDN1 (claudin 1)
- ITGAX (integrin subunit alpha X)
- EMD (emerin)
- CLDN7 (claudin 7)
- C3 (complement C3)
- CAMP (cathelicidin antimicrobial peptide)
- KLK11 (kallikrein related peptidase 11)
- KLK6 (kallikrein related peptidase 6)
- SERPINB1 (serpin family B member 1)
- CRABP2 (cellular retinoic acid binding protein 2)
- KLK15 (kallikrein related peptidase 15)
- NR1H3 (nuclear receptor subfamily 1 group H member 3)
- BANF1 (barrier to autointegration nuclear assembly factor 1)
- AHCY (adenosylhomocysteinase)
- MBL2 (mannose binding lectin 2)
- MAP2K4 (mitogen-activated protein kinase kinase 4)
- TMPRSS15 (transmembrane serine protease 15)
- C1R (complement C1r)
- COL7A1 (collagen type VII alpha 1 chain)
- TLR3 (toll like receptor 3)
- C1S (complement C1s)
- SARS1 (seryl-tRNA synthetase 1)
- PRSS3 (serine protease 3)
- CFP (complement factor properdin)
- FBXO17 (F-box protein 17)
- TFAP2A (transcription factor AP-2 alpha)
- ARG1 (arginase 1)
- TP53 (tumor protein p53)
- SCN2A (sodium voltage-gated channel alpha subunit 2)
- CDKN1C (cyclin dependent kinase inhibitor 1C)
- DSP (desmoplakin)
- ENO1 (enolase 1)
- MTR (5-methyltetrahydrofolate-homocysteine methyltransferase)
- TGM2 (transglutaminase 2)
- MAPK9 (mitogen-activated protein kinase 9)
- TSLP (thymic stromal lymphopoietin)
- TLR5 (toll like receptor 5)
- CXCL5 (C-X-C motif chemokine ligand 5)
- TLR1 (toll like receptor 1)
- CLDN5 (claudin 5)
